Relations of Homo sapiens CRNKL1 in MSigDB transcription factor motif sets, through Pathway Commons

CRNKL1 has its expression controlled by MAZ; MEIS1.